# POP1

Organism: Homo sapiens
Source: miEAA, miRTarBase mature

microRNAs (6):
hsa-let-7b-5p, hsa-miR-125b-2-3p, hsa-miR-320a-3p, hsa-miR-34a-5p, hsa-miR-4457, hsa-miR-513b-5p
